microRNA set: upregulated in female
Species: Homo sapiens
Database: miEAA, Published Age gender mature

microRNAs (86):
hsa-miR-509-3-5p, hsa-miR-30b-3p, hsa-miR-10b-3p, hsa-miR-153-3p, hsa-miR-621, hsa-miR-527, hsa-miR-431-5p, hsa-miR-575, hsa-miR-647, hsa-miR-187-3p, hsa-miR-151a-3p, hsa-miR-556-5p, hsa-miR-152-3p, hsa-miR-15b-3p, hsa-miR-92a-3p, hsa-miR-891a-5p, hsa-miR-593-5p, hsa-miR-891b, hsa-miR-545-5p, hsa-miR-490-5p, hsa-miR-1256, hsa-miR-200b-5p, hsa-miR-379-3p, hsa-miR-302f, hsa-miR-19a-5p,
hsa-miR-519a-5p, hsa-miR-21-3p, hsa-miR-625-3p, hsa-miR-1471, hsa-miR-574-5p, hsa-miR-1324, hsa-miR-767-5p, hsa-miR-150-5p, hsa-miR-628-5p, hsa-miR-522-5p, hsa-miR-744-3p, hsa-miR-136-5p, hsa-miR-1234-3p, hsa-miR-589-3p, hsa-miR-25-3p, hsa-miR-507, hsa-miR-30c-5p, hsa-miR-509-5p, hsa-miR-32-3p, hsa-miR-31-5p, hsa-miR-1179, hsa-miR-1231, hsa-miR-519c-5p, hsa-miR-1277-3p, hsa-miR-30d-5p,
hsa-miR-520a-5p, hsa-miR-518e-5p, hsa-miR-1226-5p, hsa-miR-646, hsa-miR-200c-5p, hsa-miR-548p, hsa-miR-93-3p, hsa-miR-627-5p, hsa-miR-564, hsa-miR-484, hsa-miR-127-5p, hsa-miR-518d-5p, hsa-miR-10a-3p, hsa-miR-374b-3p, hsa-miR-223-3p, hsa-miR-518f-5p, hsa-miR-532-3p, hsa-miR-20a-3p, hsa-miR-33b-5p, hsa-miR-1206, hsa-miR-933, hsa-miR-770-5p, hsa-miR-519e-5p, hsa-miR-128-3p, hsa-miR-214-5p,
hsa-miR-376a-3p, hsa-miR-125b-1-3p, hsa-miR-499a-5p, hsa-miR-106a-3p, hsa-miR-1285-3p, hsa-miR-23a-3p, hsa-miR-559, hsa-miR-520d-5p, hsa-miR-519b-5p, hsa-miR-195-3p, hsa-miR-1183
